hyperlipoproteinemia type V
Xenopus tropicalis, Alliance of Genome Resources disease annotations

A severe type of hyperlipidemia, sometimes familial, that is characterized by the elevation of both plasma CHYLOMICRONS and TRIGLYCERIDES contained in VERY-LOW-DENSITY LIPOPROTEINS. Type V hyperlipoproteinemia is often associated with DIABETES MELLITUS and is not caused by reduced LIPOPROTEIN LIPASE activity as in HYPERLIPOPROTEINEMIA TYPE I .

Identifier: DOID:1171
Synonyms: familial hyperlipoproteinemia type 5; familial hyperlipoproteinemia type V; Fredrickson type V lipaemia; hyperchylomicronemia late onset; Hyperchylomicronemia With Hyperprebetalipoproteinemia, Familial; Hyperlipemia, Combined Fat And Carbohydrate Induced
Parent terms: is a familial hyperlipidemia; is a Hypertriglyceridemia; is a Hyperlipoproteinemias
Evidence codes: IEA electronic annotation

Associated genes (1):
- apoa5 (apolipoprotein A5): implicated via orthology, IEA based on APOA5 (Hsa)
